negative regulation of interleukin-34 production
Homo sapiens, Gene Ontology annotations

Any process that stops, prevents or reduces the frequency, rate or extent of interleukin-34 production.

Identifier: GO:0150159
Parent terms: is a negative regulation of cytokine production; is a regulation of interleukin-34 production
Regulates: negatively regulates interleukin-34 production
Aspect: biological process
Evidence codes: IDA direct assay; IMP mutant phenotype

Genes annotated directly (2):
- MIR31 (microRNA 31): involved in, IDA (has input IL34) PMID:31012336
- MIR28 (microRNA 28): involved in, IMP PMID:26754294
